# NESCAV syndrome

Organism: Xenopus laevis
Source: Alliance of Genome Resources disease annotations
Evidence codes: IEA electronic annotation

An autosomal dominant intellectual developmental disorder that has material basis in an autosomal dominant mutation of the KIF1A gene on chromosome 2q37.3.

Associated genes (2):
- kif1a.L (kinesin family member 1A L homeolog): implicated via orthology, IEA based on KIF1A (Hsa)
- kif1a.S (kinesin family member 1A S homeolog): implicated via orthology, IEA based on KIF1A (Hsa)

Identifier: DOID:0070039
Synonyms: autosomal dominant intellectual disability 9; autosomal dominant mental retardation 9; autosomal dominant non-syndromic intellectual disability 9; MRD9; NESCAVS; neurodegeneration and spasticity with or without cerebellar atrophy or cortical visual impairment
Parent terms: is a autosomal dominant intellectual developmental disorder
